Gene set: Lobule III
Species: Mus musculus (genes given as human orthologs)
Database: Harmonizome dataset Allen Brain Atlas Adult Mouse Brain Tissue Gene Expression Profiles
Set type: tissue
Association: gene-tissue associations by differential expression of gene across tissues
Measurement: gene expression by in situ hybridization

High expression (1033):
SLC46A1, GPR55, ZNF394, GRIA4, ADGRG6, RNF112, OPTC, NAT8B, MANBA, ANKRD12, MAB21L4, CKAP4, CHML, ARRB1, TMEM94, HEATR3, ST8SIA5, PTPRM, FOXK2, DNHD1, DYTN, DYRK2, LHPP, DRG2, EN2,
APPL2, DUSP10, CCDC17, DCUN1D5, B3GNT5, MRPL9, EEF1AKMT1, GPR180, PCDHGB3, AFF1, GNA13, LHX1, IDE, CXCL14, LRRC71, FAR2, DAP, FAM78B, PTCHD4, B3GALNT2, SOX9, ARHGAP31, CEP126, LATS2, CYTH3,
LRIG1, PDHX, IL7, KCNN3, PREX2, PCSK6, SYNE1, KITLG, GDPD1, UQCR10, ACOT2, ARHGAP5, CDH22, ALPK2, TEX261, RICTOR, MTCL1, APH1B, THEM4, EMC7, SLC25A40, CALHM2, OGG1, RAD9A, GPR37L1,
PDE5A, SERF2, PCBP4, HSD11B1, BTBD3, LIN28A, AASDH, SEPTIN2, SLAIN2, SETD4, CASQ2, RHOC, CLCN7, SNAPC3, NRG3, CORO2B, RAB33B, COXFA4L2, DGKZ, CNR1, LRRFIP1, TMEM64, GAREM2, KNDC1, PEX13,
CERK, DIPK2A, EFHB, PAQR6, NTM, PCDHGA1, PRKG1, NPAS3, OPN3, G6PD, SLC41A3, RNF19B, CFAP300, NR1H4, SPRY3, TMEM47, PHC2, QRSL1, CDK5RAP2, DCAF6, OR10C1, ZNF142, ZNF14, RAF1, FNIP2,
FAAP100, RASEF, GABRG2, PPP6R2, RAG2, NEXN, ASTN2, GPR63, TJP2, UAP1L1, RFX4, PAXBP1, LAMTOR3, SLC25A18, HTR1B, SVIL, PLXDC1, MPZL1, AP2A1, PPP1R17, NWD1, SFR1, BZW2, CDC42BPA, SLC9A3,
WFDC5, HYKK, SLC6A1, TTLL5, PBK, TSPAN11, RAB43, MIS18BP1, KDM2B, HEPACAM, FGF7, EDEM3, WDR38, NLRP10, CCDC28B, ZDHHC14, ACSBG1, ZNF266, SAT1, MPEG1, RXYLT1, KRT27, FGD3, PITPNM1, PRSS57,
MCC, DCK, ATP2A3, VIM, TST, HOMER3, CDAN1, SPECC1, COL18A1, CHN2, FAM107B, TRPC3, POLR3K, CBLL1, FMC1, FANCI, ANO6, CDK17, RELA, CDK2AP2, HOPX, PCDHAC2, GPHB5, SLC4A4, HEATR5A,
KCNIP1, UBE2L3, FOXP4, LOC100507656, ABCD3, CADM3, EDNRB, RO60, THSD7A, SEC61A1, PRAG1, TOMM40L, DIPK1B, MYORG, TFCP2L1, RMDN3, NEUROD1, WFDC1, ERRFI1, ZDHHC1, CEP76, CTHRC1, PTPRZ1, WIZ, SAYSD1,
SYNDIG1, RPTOR, NREP, RELN, CLDND1, MAP3K14, ABLIM1, RDH11, GNG13, LGI4, UCP1, ARAP2, PDCL, LRP8, PDE9A, IER3IP1, DEGS1, ITGB1BP1, CDC42EP4, HBEGF, THEMIS, PARP4, ZNF445, NEU4, PPM1B,
PEPD, NRN1L, HK2, PRPF38B, STRN3, PKD2L2, PLEKHD1, ITPRIPL2, LXN, CEP295NL, RAPGEFL1, RIMS2, GDF10, METRN, FAM107A, RAB5C, SLC22A4, PPTC7, PLS1, SELENOS, HCN4, HIPK2, LGR4, INTS11, ARAP1,
MTSS1, PSD2, KRT5, CEP72, PAPPA2, MPP3, CRTAM, GRID2, CBLN1, IER3, KRT76, DENND4C, DGCR2, EXOSC1, PPT2, PDP2, THAP12, KRABD3, CDON, SLC35C1, BCAR1, MRPL53, ZNF518B, RADIL, PPFIA1,
HTRA1, ABCG1, MLPH, STK17B, ZIC1, PIGK, KMT2A, VAPA, MIA3, SLC1A3, SFXN5, C1orf198, HIF3A, AKT2, ICMT, ODF2, LAPTM4B, MMP24, CRHR1, SPSB1, TRIM10, SNRK, OR52I2, PTPRR, HELT,
KCNT1, HES3, PKP3, SMOX, IL16, INPP4A, LCAT, EXOC6B, HCN1, SLC1A6, SLC35D1, HDAC8, CNTN6, PFKFB4, TMEM109, SYTL3, C1orf21, JUP, PALS2, SCFD1, TSPAN9, STRIP2, KIT, SYBU, FCGBP,
SEMA7A, HUNK, AQP4, LOC100132146, CCDC137, TFF1, C20orf141, GRM4, GRIN2C, MSI1, CNKSR1, TMEM41A, SAPCD2, KCNK10, AP1S2, FLVCR1, CAPN10, POGK, GIT2, FOXO3, DARS1, LINGO3, PATJ, DIRAS2, PXN,
MRPL16, TMX3, PTPN13, CARD6, POLE4, DAO, TBX3, TMEM204, PLPP6, GLDC, LURAP1, KCTD2, RAB34, GRIK2, CBLN3, SNRNP200, WNT3, KCNA6, ITGA3, NRG2, RABEP1, EPHB1, ETV1, CNNM1, GSAP,
CALU, A2M, PTPN22, PRDM16, MRTFB, ATP1B2, FILIP1L, INPP5E, TM2D2, ABHD3, EBF1, DGKD, EML5, PCDHGC3, PCP2, CAMKK2, ZNF780B, VMAC, MYEF2, P2RX4, FCHSD1, ARHGEF37, SLCO1B3, IL6ST, CLDN5,
FXR2, MTMR4, GLRX2, ALS2, ORAI3, ARHGAP20, PPP1R16B, THRAP3, RUSC1, TLNRD1, DPP6, FSHR, FAM117A, DNAJC3, KCNC1, CCL3L3, GSKIP, FBXO33, TTLL10, SMG1, IPO5, CALB2, NR1I2, MYO10, TRIL,
PCDHAC1, THOC2, NHSL1, IK, SOX15, SPTB, INCENP, CDKN1B, GEN1, PAGR1, RPH3A, TSPAN31, OPRD1, SLC20A2, CCDC116, TLE3, DOCK9, SEMA3A, PVALB, ARHGAP26, TIMP4, NTN1, CYP2C8, TTLL4, ZBTB46,
GRAMD2B, TMC3, VPS26B, CHD7, RPS6KA5, CBFA2T3, OR1L8, ELOVL6, FAM20A, PIGC, LRCH1, CR2, CEP152, GABRA1, HNRNPM, GPC6, RGS8, DBNDD2, MRPL3, NAV2, TPST2, CCDC97, PROK2, CCDC90B, DUSP5,
TACR2, MAPKBP1, KLF8, PPP6R1, RARRES2, IFTAP, HERPUD2, ERC1, TMEM201, MYBPC1, PTPRB, H1-0, BTBD1, GLI1, NCOA1, RPS6KA1, SEMA3F, ZFC3H1, SLC66A2, TOB2, SMARCD2, GTPBP10, MTUS1, OR4E2, LRRC20,
HERC3, PSPC1, TTLL3, C18orf32, ASPH, GFOD1, SEC31B, AP1AR, FAM167A, ITFG2, PPARGC1B, POLR1B, SELENON, TRMT9B, KCNIP4, MIER1, STAC, DUS3L, GALNT13, AUTS2, ZNF219, FBXL3, WDR20, SLX4IP, HPCAL1,
HHEX, WHRN, PALLD, CCL1, CA8, ZNF787, NEK2, SAMD8, RHOBTB3, DLL4, PEBP1, CXCR1, CDK16, UBASH3B, CDH18, MRGPRG, WWTR1, SH2D6, IL23A, DGKE, MTCH2, CHERP, H4C16, SLFNL1, TRIB1,
ZNF799, SLURP1, GRM1, SRGAP3, CDC42EP1, EBF2, CLDN18, ST3GAL2, RBL2, COL5A1, HSPA14, BTG1, SGMS1, PDRG1, CLEC16A, PPDPF, WSCD2, RBFOX2, ATP1A2, CSDC2, PCDHB8, ACKR1, RORA, INPP1, PDE1C,
SHISA6, IGLON5, ITPRID1, PROP1, DDIT3, OR7A17, PLA2G2F, NKAIN4, PHACTR4, ZNF3, GIPC2, MRPL46, CATSPER1, MFSD12, TOLLIP, PDILT, CEP85, ELOVL2, PTAR1, BRPF1, VWCE, ARFGAP1, HAUS5, PCDHGB6, TUBGCP4,
C1RL, CDH15, DACH1, TMEM33, RPRD1B, RHOU, CCDC88A, CEP120, CHST14, ITCH, INTS6, PHF3, PMM2, TMEM135, DKK4, SERINC2, MAST1, PLA2G7, TMEM132C, PCED1A, ME1, POLR2J, LIN7A, PCDHGA3, BOC,
ATN1, PYGL, KCNG4, TMF1, EXPH5, PLEKHG2, HECTD4, DIDO1, SMC3, PES1, ZEB1, FRMPD4, GOPC, SYT12, JMJD1C, DPF3, PCDHGB4, SNX31, TMBIM1, LPO, OR56A4, RAB5IF, BPIFB4, DPP10, IGFBP5,
ATP2B3, FRRS1L, ATXN7L1, UBR7, CLDN12, SLC35E4, VPS13B, WNK2, JHY, PHF5A, PCDHGA2, TOB1, GRIN1, TMA7, MRPL49, SMAD5, PI16, KHNYN, INPP5A, ZFP36L1, PDE6C, CHGB, CELF4, UMOD, AGMO,
SIX2, PIEZO1, TNC, MRPS25, ZIC2, ZNF346, PIGT, CCNK, FOSL1, CREG1, BIRC2, MIEF1, E2F1, MYO3A, UBN2, DGUOK, PIM1, TRIM3, MAX, GPRC5C, BCAR3, VLDLR, DNM3, GM2A, AASS,
DNALI1, POFUT2, PLXDC2, PIK3CA, CCDC71L, PLPP4, PLEKHO2, NCOR1, RBMS1, SKI, ORAI2, DIPK1C, CKAP5, QRICH2, GPD1, ADAMTSL1, ACTBL2, OPA3, SYNE2, PCDHGA5, FAM185A, PSORS1C2, B4GALT5, C5AR2, ZDHHC24,
ZNF641, MDK, SLC7A8, SHD, CLCN3, FZD1, RNH1, SAXO5, RHOT1, NUP153, RP2, APLP2, DVL3, MFAP3L, RCOR2, MEGF10, LALBA, VAMP3, CYP20A1, ARL4C, PTGER3, DNAI1, OSBPL2, GAPT, CDKN1A,
CACNA1G, ZNF521, RHOD, ARK2N, WASHC4, ZNF687, YIF1B, BMS1, SLC71A1, SPATA4, TMEM145, CABCOCO1, ZNF12, CCNT2, PCM1, PUM2, SCN2B, PCDHGA4, TERF2, FBXL5, SLC2A1, SLC2A2, MLLT6, CLMN, PCSK4,
TM6SF1, LFNG, RTEL1, ADAM11, CABLES1, SIL1, PGC, SLC37A2, PCDHB15, ETFA, TRIM29, INSYN1, SPATA25, OTUD4, SAP130, PPP4R4, MBD5, TMEM132A, RNF43, SCNN1B, PCDHGA7, ZMAT3, PORCN, SON, AATF,
SESTD1, PCGF2, ID2, PHKG1, ASRGL1, PLPBP, PTPN9, CLPB, OR2C1, LUZP2, DNAJC4, TMC2, RGS5, PWWP2A, AIFM3, ECE1, SRL, ST8SIA2, ZIC5, CACNG5, TPRKB, UBE2G1, ID4, VSIG1, IMPDH1,
ELL3, ADPRHL1, PAX6, WNT6, NDST4, FURIN, LHX5, PARP6, MED8, ZFPM2, LOC100506944, CAPN15, SRSF7, TSPAN2, FOXK1, TUBB3, RAB3D, POU2F1, PCDHGA8, BOLA1, SLC26A5, RYR1, PRKG2, CRKL, ARHGEF26,
RRP15, IFNGR2, GSPT1, WDR54, ACTL6A, MIPOL1, PHACTR2, AMER3, PRDX6, DTX1, MAMDC2, POLDIP3, CYP27A1, EPS8L3, SPAG8, LOC100505767, COL27A1, STEAP2, PHF8, NFKBIL1, ROCK1, GOLIM4, ELK4, PUS3, GJA1,
TBC1D4, TSPAN15, PAN2, EXTL2, ISCA2, TRAP1, MYBPC3, NODAL, NAA16, PLTP, GPR3, MOB4, TMEM185A, KIF13A, PHF2, RAD9B, RNF166, HYLS1, PSEN2, BLZF1, PSMB9, NINL, SELENOI, NCK1, SPHKAP,
MZF1, LIMS2, CYP26B1, PALM, PLCH2, SFXN4, MGAT5, NT5M, PSCA, CEP57L1, EIF2AK2, DAGLA, GLIPR1L2, MINDY2, AGTRAP, CACNG7, MAZ, CACNB4, FNDC5, YBX3, FAM181B, PYCR1, PELP1, EPAS1, CCDC169-SOHLH2,
GBF1, SVEP1, SCRN1, ABHD13, EIF5, TBKBP1, UBE2L6, PCDHGB2, MAP4K1, CNKSR3, MRGPRX4, TMEM89, NT5C1A, DNER, ARL3, TAF9B, PAX2, DFFB, MPV17L2, COPB2, APBA3, CTBP2, LSMEM1, ARFRP1, GOLPH3,
LARP4, ZFAND5, PITPNM3, CDIN1, ZFAND4, OR10S1, JRKL, KATNB1, AMBN, CNPPD1, RASA4, STK36, NEUROD2, IFT140, RPS17, PRIMPOL, HS3ST1, DMRTC2, ANKK1, COMMD2, COX17, FTH1, GRID2IP, ILDR1, RGMA,
PCDHGA9, SLC20A1, SUZ12, MXRA8, SPINT1, LRRC8C, LHFPL3, SBK3, RGL3, POU2F3, IFNK, SLC2A8, COL5A3, PIGG, AMT, TRIP6, NPR1, NXT2, ZNF526, LCP2, MAPKAPK2, GPKOW, FREM1, CACFD1, SPIRE1,
GRB2, POLR1C, UBTF, ANKEF1, STAP2, MEI4, AARD, BARX2

Low expression (562):
POMGNT2, PPFIA3, BHLHA15, DSG1, LTB4R, WDR12, RABGAP1L, STRIP1, ERMAP, VILL, CRYZ, SLC44A4, CD5, LINS1, EZH1, PDIA5, TANGO2, WNT11, CFAP418, ACTL6B, FAM241B, KHDRBS3, RPS28, HESX1, MAGEB16,
ADGRG2, C2, TUBA1B, FSCN2, THBS3, UGT1A3, ACE, MGAT1, GLP2R, HAUS1, NIPSNAP3A, XXYLT1, CENPH, CHCHD6, LAMP5, NLE1, VPS54, FDFT1, GRHPR, C1orf35, POGLUT2, HYAL3, TMEM45B, ALPK1, DENND4A,
CCDC28A, RGS11, DNAJC8, CST5, TRPC5, DDI2, GET4, RIMBP2, HARS2, YIPF4, GPR61, MS4A6A, PRF1, MYL6B, CACNB1, ERBB3, HIC1, ASCC2, HOXA4, CST9L, ARHGDIA, PCGF6, C1orf54, RBL1, MFAP2,
GPR45, HTR2A, RALGPS2, BIK, FGL1, ANKRD11, RNF207, NRP2, MTIF2, KCNMB3, FBP2, HES5, TOR1AIP2, ATG16L2, SLIT3, TDRD3, RLN3, SIRT3, GABRB1, OCRL, CSTF2, SHTN1, PGM2, ARPC5, HMGCR,
TERF1, HTR3A, WDR17, CARM1, DRAM2, F2, ASPDH, BSND, SPATA19, MTERF2, ENTPD5, CETN2, MACC1, SLC35B3, NDST2, KCNV2, NXNL1, HSD17B13, ARPC1A, FUCA2, DPYD, GGA2, ENAH, PDK1, CTNNBIP1,
NMUR2, FBXW10, LEPROT, SLF1, TGFBRAP1, N4BP2L1, LRRC55, UNC45A, GNL1, NUDT15, FBXO16, LMO7, RBM19, ZNF366, MATCAP2, DR1, CCR5, RPS27L, SYN1, NOL3, PLBD1, NOL12, CATSPERZ, RPS15, GBP7,
CD5L, VPS37C, TCEAL9, RNASEH2B, EFL1, NETO1, TSPAN10, FBXO32, TRMT1L, APC, LRRC8B, ANPEP, NKAIN2, SPATA31F1, SLC22A17, CCN4, DNAJC13, PHKA2, PKN1, FABP3, WDR47, PAK3, TOR1AIP1, IL18BP, L3HYPDH,
RBP4, RGS7, ALOX12, CASTOR1, MAP3K11, F11R, SLC1A1, ATG4A, TMEM72, GRPR, TRH, EFHD2, YPEL3, ARC, DRC3, PRICKLE2, ANKRD2, SHQ1, IQCK, MC4R, TMEM120B, NARS2, KRT23, PTGFR, BCKDK,
PCYOX1, GTF2H1, ITGB3, ADD2, PATZ1, C3orf70, RGS4, EID3, FBF1, MATN4, PDE4A, EVI2B, REXO2, SLC12A9, MMP23B, IL27RA, TSLIG3C, GSTM3, TNFRSF19, TGFB1I1, NME3, IL27, PDLIM1, MBL2, DDX42,
FADS3, RAB27B, CXCL17, IMP3, SHISA4, CEP192, FDPS, GALK1, ASPHD2, CLDN6, IL2RG, CEP250, SGK2, CEP170B, ARL5A, MTMR6, CD96, PHF12, HACE1, LANCL2, CORO2A, PFDN1, TM7SF2, CSNK1E, GPC1,
CDH8, DDN, ARMC6, APLP1, RAB9A, SH3BP5L, CCDC181, CRTAC1, PLA2G6, HIRIP3, SLC66A1, VPS16, INSYN2A, CDRT4, GABRB3, TCL1A, ATL1, RFC4, PLA2G4B, TMEM125, GABRG3, TRRAP, SLC35G6, TGM4, EP400,
LDAF1, EXOSC2, BSCL2, FANCE, SPG11, TMEM9, ADPGK, PPIA, SWI5, NMT2, IL4, CDKN2C, ARF5, RRP7A, SEPTIN14, NOP16, NID2, MYH11, DUSP26, PITHD1, YLPM1, SMC5, ACVR2B, CYP8B1, CCS,
ARFIP2, URGCP, ATP10A, TLR1, TOR1B, ADGRA3, ELF4, TENT5A, EIPR1, BAX, NCR1, IQCJ, UNC119, MEST, AKAP3, TROAP, EVC, TBC1D14, MARF1, CALCRL, ERBB4, NPC2, NXF1, DYNLL1, ADAT1,
POLR3C, KHK, ZFAND2B, ALDH1B1, CMPK1, PTP4A2, RPL35A, RALYL, SNAPC1, DDIT4L, CWC25, AURKA, BEND5, USP1, RABEPK, ATXN7L3B, NDUFS6, DKK3, CREM, YME1L1, PARP14, VSNL1, PSMA7, KLHL21, CLTA,
ARHGEF25, GALNS, XPO7, COMT, EXOSC6, CSNK1G2, KRCC1, LRP3, GOLT1A, NUDT16, FAR1, CYRIB, LSM6, HMCES, MRPL38, TFPT, MRPL32, TMEM176A, EPHA5, ZMYND8, PSMA1, CRYBG3, SNRNP27, CA1, SYPL2,
ARHGAP25, TIPIN, SSBP2, ZFYVE19, SH3BP4, MATN2, TMEM150A, MYO1C, TMEM39B, KCNT2, TNPO3, COG2, CCN5, CTSK, PPM1E, SMURF1, LRRC14, FGD2, TIMM50, CDC42EP2, HDAC5, BCL2L2, DENND1C, SASS6, DMXL2,
FAM161B, AP2A2, PTF1A, CCL21, PIP4K2A, PLD3, CSK, ULK3, TMEM258, ADCK5, RPL23, SAP18, OSBPL5, RPA3, MINAR2, KLHL20, SLC17A5, ZSCAN22, ZNF106, MYH4, NMT1, UPP2, MTMR10, TLE1, DCXR,
WDR1, KLHL10, THRB, RCC1, CCDC184, RAB17, MED7, CCNE1, SHOC2, HSP90AB1, CDC37, RIOK2, ARHGEF1, ZSWIM6, TNNI1, ANKRD28, DHRS1, GPR68, RIOK3, SEC61A2, RPS6KA4, TTC3, KCNH6, BBS7, PITX3,
PALMD, DHX30, SLC45A3, B3GALNT1, MAEL, PHF23, TSEN34, TOMM70, FIMP1, NSUN2, CDC14A, TXNDC5, HINT2, GLE1, CBLC, GUSB, TKT, MAP3K10, CREBZF, TK1, NCBP1, GAL3ST1, CCL20, PTPRN, RGMB,
FASTKD5, UCHL1, DPPA5, GLIS2, NUDT1, ATP12A, HEXIM1, NECAB1, MYCBP2, GRIPAP1, MATK, COX7A2L, AFF3, NECAB2, ERLIN1, MMS22L, PDLIM7, OR4Q3, CXCL13, MAP2K2, PFN2, PNLIPRP2, CCDC81, MELTF, THSD7B,
OSCP1, SYCP3, SH3BP1, RALBP1, KIFC1, MYBBP1A, CPA6, ARR3, CKAP2, PLEKHA1, CELA1, NSG2, PEX3, TYW2, FAM110A, TAB2, LIME1, PRKAR1B, MLLT11, B4GALT3, DNAJC21, HGFAC, OSGIN1, BAMBI, KIAA1328,
PPID, CCDC54, XRCC3, CD320, FSCN1, ATP6V0C, CAMSAP1, RAP2C, F2RL2, RPP40, TAGAP, HEATR1, RSAD1, ARNT2, SPEG, AFG1L, ABCB6, FZD2, H2AZ2, FARS2, CD2BP2, HAO2, SCN5A, FBXL2, SLC6A7,
GNA14, REEP6, ATMIN, MIMS2, OMA1, ZSWIM1, GJB4, GFI1, ADCK1, INTS10, LTO1, SFXN2
